T-helper 17 cell differentiation
Homo sapiens, Gene Ontology annotations

The process in which a relatively unspecialized T cell acquires the specialized features of a T-helper 17 (Th17) cell. A Th17 cell is a CD4-positive, alpha-beta T cell with the phenotype RORgamma-t-positive that produces IL-17.

Identifier: GO:0072539
Parent terms: is a alpha-beta T cell activation involved in immune response; is a T cell differentiation involved in immune response; is a T-helper cell differentiation; part of T-helper 17 type immune response
Child terms with annotated genes: T-helper 17 cell lineage commitment (10)
Aspect: biological process
Evidence codes: IEA electronic annotation; ISS sequence or structural similarity; NAS non-traceable author statement

Genes annotated directly (19):
- BATF (basic leucine zipper ATF-like transcription factor): involved in, ISS; IEA
- PSMA3 (proteasome 20S subunit alpha 3): involved in, NAS PMID:30104634
- PSMB9 (proteasome 20S subunit beta 9): involved in, NAS PMID:30104634
- PSMB2 (proteasome 20S subunit beta 2): involved in, NAS PMID:30104634
- PSMA1 (proteasome 20S subunit alpha 1): involved in, NAS PMID:30104634
- PSMB3 (proteasome 20S subunit beta 3): involved in, NAS PMID:30104634
- PSMB8 (proteasome 20S subunit beta 8): involved in, NAS PMID:30104634
- PSMB4 (proteasome 20S subunit beta 4): involved in, NAS PMID:30104634
- RORA (RAR related orphan receptor A): involved in, IEA
- PSMB10 (proteasome 20S subunit beta 10): involved in, NAS PMID:30104634
- PSMA6 (proteasome 20S subunit alpha 6): involved in, NAS PMID:30104634
- PSMB1 (proteasome 20S subunit beta 1): involved in, NAS PMID:30104634
- PSMA7 (proteasome 20S subunit alpha 7): involved in, NAS PMID:30104634
- ENTPD7 (ectonucleoside triphosphate diphosphohydrolase 7): involved in, IEA
- NFKBIZ (NFKB inhibitor zeta): involved in, IEA
- PSMA4 (proteasome 20S subunit alpha 4): involved in, NAS PMID:30104634
- PSMA5 (proteasome 20S subunit alpha 5): involved in, NAS PMID:30104634
- PSMA2 (proteasome 20S subunit alpha 2): involved in, NAS PMID:30104634
- RORC (RAR related orphan receptor C): involved in, ISS

Complexes and other annotated entities (1):
- 20S immunoproteasome complex: involved in, NAS PMID:30104634

Further genes annotated to more specific terms (9):
IL6, IL6R, IL6ST, IRF4, JAK1, LY9, SLAMF6, SOCS3, STAT3
